Organism: Homo sapiens
Source: Enrichr library Rummagene signatures
Set type: gene sets mined from supplementary tables of open-access papers
Resource: https://rummagene.com/

Labelled up (28):
- ACTB (actin beta)
- ACVR2B (activin A receptor type 2B)
- ADNP (activity dependent neuroprotector homeobox)
- AKAP9 (A-kinase anchoring protein 9)
- ANKRD10 (ankyrin repeat domain 10)
- ARRDC3 (arrestin domain containing 3)
- BNIP3 (BCL2 interacting protein 3)
- CITED2 (Cbp/p300 interacting transactivator with ED-rich tail 2)
- CTNNB1 (catenin beta 1)
- CYP1B1 (cytochrome P450 family 1 subfamily B member 1)
- EFNA4 (ephrin A4)
- ELK3 (ETS transcription factor ELK3)
- GBE1 (1,4-alpha-glucan branching enzyme 1)
- LDB2 (LIM domain binding 2)
- MBNL2 (muscleblind like splicing regulator 2)
- MMP14 (matrix metallopeptidase 14)
- MSI2 (musashi RNA binding protein 2)
- NR2F2 (nuclear receptor subfamily 2 group F member 2)
- OAZ2 (ornithine decarboxylase antizyme 2)
- PDGFC (platelet derived growth factor C)
- PDLIM1 (PDZ and LIM domain 1)
- PLCG1 (phospholipase C gamma 1)
- PPP4R1 (protein phosphatase 4 regulatory subunit 1)
- SKIL (SKI like proto-oncogene)
- SMARCA4 (SWI/SNF related BAF chromatin remodeling complex subunit ATPase 4)
- STAT3 (signal transducer and activator of transcription 3)
- STC1 (stanniocalcin 1)
- WFDC2 (WAP four-disulfide core domain 2)

Gene set: PMC5955399-oncotarget-09-23274-s009.xlsx-glucose up-LEF1 Transcription Factor Binding Sites P 3 2E-3
Study: PMC5955399
